L-lysine biosynthetic process
Saccharomyces cerevisiae S288C, Gene Ontology annotations

The chemical reactions and pathways resulting in the formation of L-lysine, 2,6-diaminohexanoic acid.

Identifier: GO:0009085
Synonyms: lysine anabolism; lysine biosynthesis; lysine formation; lysine synthesis
Parent terms: is a aspartate family amino acid biosynthetic process
Aspect: biological process
Evidence codes: IBA biological aspect of ancestor; IC inferred by curator; IDA direct assay; IEA electronic annotation; IGI genetic interaction; IMP mutant phenotype; RCA reviewed computational analysis

Genes annotated directly (10):
- LYS2 (L-aminoadipate-semialdehyde dehydrogenase): involved in, IDA PMID:10320345; IMP PMID:3023949; IMP PMID:4401608; IEA; 2 more
- LYS1 (saccharopine dehydrogenase (NAD+, L-lysine-forming)): involved in, IMP PMID:17247984; IEA; IBA; RCA
- LYS12 (homoisocitrate dehydrogenase): involved in, IC PMID:17223711; IBA; RCA
- HOM2 (aspartate-semialdehyde dehydrogenase): involved in, IEA
- LYS20 (homocitrate synthase LYS20): involved in, IGI with LYS21 PMID:18524920; IEA; IBA; RCA
- LYS5 (holo-): involved in, IMP PMID:3921525; IBA
- LYS21 (homocitrate synthase LYS21): involved in, IGI with LYS20 PMID:18524920; IMP PMID:18524920; IEA; IBA; 1 more
- LYS4 (homoaconitate hydratase LYS4): involved in, IMP PMID:2507177; IEA; RCA
- LYS9 (saccharopine dehydrogenase (NADP+, L-glutamate-forming)): involved in, IMP PMID:6429126; IBA; IEA; RCA
- ARO8 (bifunctional 2-aminoadipate transaminase/aromatic-amino-acid:2-oxoglutarate transaminase): involved in, RCA
